Organism: Danio rerio
Source: FishEnrichr library GO Molecular Function 2018
Set type: genes annotated to a Gene Ontology molecular function

Genes (15):
- ctu1 (cytosolic thiouridylase subunit 1 homolog (S. pombe))
- ft1 (alpha(1,3)fucosyltransferase gene 1)
- ft2 (alpha(1,3)fucosyltransferase gene 2)
- fut7 (fucosyltransferase 7 (alpha (1,3) fucosyltransferase))
- fut9a (fucosyltransferase 9a)
- fut9b.1 (fucosyltransferase 9b, tandem duplicate 1)
- fut9b.3 (fucosyltransferase 9b, tandem duplicate 3)
- fut9b.4 (fucosyltransferase 9b, tandem duplicate 4)
- fut9b.5 (fucosyltransferase 9b, tandem duplicate 5)
- fut9b.6 (fucosyltransferase 9b, tandem duplicate 6)
- fut9d (fucosyltransferase 9d)
- pofut3 (protein O-fucosyltransferase 3)
- pofut4 (protein O-fucosyltransferase 4)
- si:ch1073-440p11
- zgc:165582 (zgc:165582)

Gene list: alpha-(1->3)-fucosyltransferase activity (GO:0046920)
